Disease: lymphedema
Species: Drosophila melanogaster
Database: Alliance of Genome Resources disease annotations
Description: A lymphatic system disease that is characterized by the abnormal accumulation of lymph fluid in the body's tissues, leading to swelling.
Identifier: DOID:4977
Synonyms: early onset lymphedema; lymphatic edema; lymphedemas; lymphoedema; Nonne Milroy disease; Nonne Milroy lymphedema
Parent terms: is a lymphatic system disease
Child terms with annotated genes: yellow nail syndrome (1); hereditary lymphedema (9); microcephaly with or without chorioretinopathy, lymphedema, or mental retardation (1); Hennekam syndrome (2); ectodermal dysplasia and immunodeficiency 1 (1); hypotrichosis-lymphedema-telangiectasia syndrome (1); lymphedema-distichiasis syndrome (1)
Evidence codes: IEA electronic annotation

Associated genes (2):
- croc (crocodile): implicated via orthology, IEA based on FOXC2 (Hsa)
- Pez (Pez): implicated via orthology, IEA based on PTPN14 (Hsa)

Further genes annotated to more specific terms (14):
CG41520 Dh31-R Eph Ets65A ft hec key Klp61F Piezo Pvr Pzl Sox15 stan stl
